# evoked excitatory postsynaptic potential

Organism: Canis lupus familiaris
Source: Gene Ontology annotations
Aspect: biological process
Evidence codes: IBA biological aspect of ancestor

A process that leads to a temporary increase in postsynaptic potential due to the flow of positively charged ions into the postsynaptic cell induced by the evoked release of many vesicles of excitatory neurotransmitter at the synapse.

Genes annotated directly (1):
- BEGAIN (brain enriched guanylate kinase associated): involved in, IBA

Identifier: GO:0098817
Parent terms: is a excitatory postsynaptic potential
